Organism: Homo sapiens
Source: miEAA, GO Annotations indirect mature

microRNAs (281):
hsa-miR-500a-5p, hsa-miR-4716-3p, hsa-miR-6826-3p, hsa-miR-520e-3p, hsa-miR-4284, hsa-miR-6086, hsa-miR-520c-3p, hsa-miR-7977, hsa-miR-3159, hsa-miR-4524b-3p, hsa-miR-373-3p, hsa-miR-124-3p, hsa-miR-615-3p, hsa-miR-19a-3p, hsa-miR-23a-5p, hsa-miR-128-3p, hsa-miR-382-3p, hsa-miR-563, hsa-miR-548at-3p, hsa-miR-6840-3p, hsa-miR-4697-5p, hsa-miR-4306, hsa-miR-26b-5p, hsa-miR-609, hsa-miR-302d-3p,
hsa-miR-146b-5p, hsa-miR-767-5p, hsa-miR-1539, hsa-miR-215-5p, hsa-miR-6812-5p, hsa-miR-6885-3p, hsa-miR-4778-3p, hsa-miR-31-5p, hsa-miR-6887-5p, hsa-miR-4725-3p, hsa-miR-6739-5p, hsa-miR-216a-3p, hsa-miR-7111-5p, hsa-miR-4644, hsa-miR-185-5p, hsa-miR-1294, hsa-miR-5691, hsa-miR-5584-5p, hsa-miR-367-3p, hsa-miR-4533, hsa-miR-383-3p, hsa-miR-6165, hsa-miR-548aa, hsa-miR-5006-3p, hsa-miR-7108-3p,
hsa-miR-149-5p, hsa-miR-92b-3p, hsa-miR-155-5p, hsa-miR-3122, hsa-miR-549a-3p, hsa-miR-7109-5p, hsa-miR-766-3p, hsa-miR-6777-5p, hsa-miR-7703, hsa-miR-3179, hsa-miR-302e, hsa-miR-526b-3p, hsa-miR-6875-5p, hsa-miR-380-5p, hsa-miR-6875-3p, hsa-miR-1288-5p, hsa-miR-3196, hsa-miR-6832-3p, hsa-miR-7-5p, hsa-miR-520g-3p, hsa-miR-10b-5p, hsa-miR-8089, hsa-miR-6870-5p, hsa-miR-4271, hsa-miR-6834-5p,
hsa-miR-5584-3p, hsa-miR-6799-5p, hsa-miR-6511b-5p, hsa-miR-30b-5p, hsa-miR-6766-5p, hsa-miR-6756-5p, hsa-miR-1228-3p, hsa-miR-7106-5p, hsa-miR-193b-3p, hsa-miR-6513-5p, hsa-miR-30c-5p, hsa-miR-6512-3p, hsa-miR-4651, hsa-miR-6811-5p, hsa-miR-520f-3p, hsa-miR-363-3p, hsa-miR-7112-5p, hsa-miR-6129, hsa-miR-4528, hsa-miR-548ay-3p, hsa-miR-1249-5p, hsa-miR-129-5p, hsa-miR-3153, hsa-miR-7106-3p, hsa-miR-1289,
hsa-miR-4305, hsa-miR-4793-3p, hsa-miR-4428, hsa-miR-377-5p, hsa-miR-345-3p, hsa-miR-517-5p, hsa-miR-590-5p, hsa-miR-3126-5p, hsa-miR-450a-1-3p, hsa-miR-6797-5p, hsa-miR-6780a-5p, hsa-miR-3614-5p, hsa-miR-219a-1-3p, hsa-miR-6736-5p, hsa-miR-6868-3p, hsa-miR-3913-5p, hsa-miR-6499-5p, hsa-miR-520b-3p, hsa-miR-93-5p, hsa-miR-519d-3p, hsa-miR-23a-3p, hsa-miR-6885-5p, hsa-miR-106b-5p, hsa-miR-7108-5p, hsa-miR-548ap-3p,
hsa-miR-4510, hsa-miR-637, hsa-miR-4539, hsa-miR-5196-5p, hsa-miR-877-3p, hsa-miR-6816-5p, hsa-miR-508-5p, hsa-miR-335-5p, hsa-miR-25-3p, hsa-miR-6795-5p, hsa-miR-125b-5p, hsa-miR-192-5p, hsa-miR-34a-5p, hsa-miR-4661-3p, hsa-miR-520h, hsa-let-7a-5p, hsa-miR-500a-3p, hsa-miR-1273h-5p, hsa-miR-4490, hsa-miR-576-3p, hsa-miR-372-3p, hsa-miR-548t-3p, hsa-miR-6779-5p, hsa-miR-1972, hsa-miR-3689a-3p,
hsa-miR-6787-5p, hsa-miR-1262, hsa-miR-4285, hsa-miR-608, hsa-miR-3975, hsa-miR-4319, hsa-miR-324-5p, hsa-miR-5684, hsa-miR-708-3p, hsa-miR-6747-5p, hsa-miR-222-3p, hsa-miR-655-5p, hsa-miR-7155-5p, hsa-miR-4258, hsa-miR-3679-3p, hsa-miR-6500-3p, hsa-miR-484, hsa-miR-623, hsa-miR-4324, hsa-miR-3180-3p, hsa-miR-1236-3p, hsa-miR-16-5p, hsa-miR-4474-3p, hsa-miR-4650-5p, hsa-let-7b-5p,
hsa-miR-6805-5p, hsa-miR-3940-3p, hsa-miR-200c-3p, hsa-miR-20b-5p, hsa-miR-23b-5p, hsa-miR-6133, hsa-miR-670-5p, hsa-miR-328-5p, hsa-miR-4485-5p, hsa-miR-542-5p, hsa-miR-6127, hsa-miR-520a-3p, hsa-miR-765, hsa-miR-1-3p, hsa-miR-6788-5p, hsa-miR-378a-3p, hsa-miR-199b-5p, hsa-miR-6889-5p, hsa-miR-181c-5p, hsa-miR-1237-3p, hsa-miR-4700-5p, hsa-miR-452-3p, hsa-miR-1307-3p, hsa-miR-4728-5p, hsa-miR-4755-5p,
hsa-miR-4472, hsa-miR-520d-3p, hsa-miR-6733-5p, hsa-miR-4779, hsa-miR-186-5p, hsa-miR-1248, hsa-miR-137-3p, hsa-miR-6785-5p, hsa-miR-3193, hsa-miR-218-5p, hsa-miR-4774-5p, hsa-miR-5694, hsa-miR-24-3p, hsa-miR-548as-3p, hsa-miR-149-3p, hsa-miR-23b-3p, hsa-miR-1908-5p, hsa-miR-331-3p, hsa-miR-342-5p, hsa-miR-302c-3p, hsa-miR-4701-3p, hsa-miR-204-5p, hsa-miR-211-5p, hsa-miR-6130, hsa-miR-4664-5p,
hsa-miR-4732-3p, hsa-miR-4327, hsa-miR-6805-3p, hsa-miR-887-5p, hsa-miR-6849-3p, hsa-miR-711, hsa-miR-6720-5p, hsa-miR-6780b-5p, hsa-miR-3689c, hsa-miR-4747-5p, hsa-miR-125a-5p, hsa-miR-3689b-3p, hsa-miR-4433b-3p, hsa-miR-3937, hsa-miR-32-5p, hsa-miR-342-3p, hsa-miR-663a, hsa-miR-302b-3p, hsa-miR-6794-5p, hsa-miR-4723-5p, hsa-miR-106a-5p, hsa-miR-30c-2-3p, hsa-miR-6819-5p, hsa-miR-1298-3p, hsa-miR-92a-3p,
hsa-miR-7846-3p, hsa-miR-20a-5p, hsa-miR-642b-5p, hsa-miR-302a-3p, hsa-miR-4667-5p, hsa-miR-1237-5p, hsa-miR-196a-5p, hsa-miR-21-5p, hsa-miR-221-3p, hsa-miR-5698, hsa-miR-6825-5p, hsa-miR-3681-3p, hsa-miR-6803-5p, hsa-miR-8063, hsa-miR-3202, hsa-miR-4488, hsa-miR-30c-1-3p, hsa-miR-6737-5p, hsa-miR-5739, hsa-miR-30b-3p, hsa-miR-17-5p, hsa-miR-7158-3p, hsa-miR-10a-5p, hsa-miR-3178, hsa-miR-6783-5p,
hsa-miR-4504, hsa-miR-205-5p, hsa-miR-4447, hsa-miR-6883-5p, hsa-miR-96-5p, hsa-miR-3180

microRNA set: megakaryocyte development (GO:0035855)
